Organism: Homo sapiens
Source: TargetScan Human 7.2
Method: predicted from conserved seed matches in 3' UTRs; 8mer sites are usually the strongest, then 7mer-m8 and 7mer-A1

Predicted targets whose best site is 7mer-a1 (63):
ABHD17A, AC010336.1, ADCY9, ANK3, ARHGAP19, BICD2, BRWD3, C18orf32, CCAR1, CDK17, CREBRF, CTIF, DENND5B, DNAJB9, DNAJC16, EBAG9, EED, ETS1, FARP1, FOXN2, FUBP1, GMFB, GPR146, GSE1, GSR,
IDE, IGSF3, IKZF3, INO80, KLF7, KLHL2, KMT2E, KRAS, LGR4, LINC01600, LRATD1, LUC7L3, MAPK10, MED14, MSI2, MYLK, NAV3, NEDD4L, PDE10A, PET117, PITX2, PLAG1, PLEKHA7, PPARGC1A, RBMS1,
RFX3, RGL1, SF3B1, SORCS1, SOX5, SRSF7, SYT1, TESK2, TMEM260, TRIB2, TSLIG2, ZNF207, ZNF608

Predicted targets whose best site is 7mer-m8 (142):
ARHGAP39 FAM168B IRF2BPL TOGARAM2 CD34 ENSG00000204422 SACK1F BCL2L2 INO80D SELENON TP53RK GXYLT1 CALM1 SON C6orf132 PTEN ARMC1 KDM5C GSG1L CAPRIN1 TNFRSF21 DNAJB1 PLAU NUFIP2 EN2
CSRNP3 FHDC1 CXXC4 DYNLL2 NRIP1 ING5 AJUBA ETV6 ZNF618 TBL1XR1 TANC2 DYRK2 RSF1 DNAJC13 SRSF6 RPS21 SLC31A1 SYN1 CLCN5 STX16 LAMP2 SPOPL UBD TSC1 SIAH1
MMP16 B4GALNT3 PTPRF ABI2 SPECC1L ZC3H11A ENTPD1 NT5DC3 ACAP3 CD47 MOCS2 CNBP PPIF STMN1 BRPF1 GRB7 SLC30A9 LOXL4 JMY SNX22 LRRC8A CADM1 HYI MBNL3 DOK6
PSEN1 ZHX3 MRPL43 ZBTB5 BEST1 NPAS4 POLR2J2 AAK1 SEC31B ANKFY1 SCYL3 DAAM2 ZFYVE26 KHNYN DIO2 ST6GALNAC3 MRPL3 FOCAD PTBP1 CALB1 DST TCEA2 GREM1 TPM2 KMT2A
SNRPD3 DUSP7 DDR1 MAP3K3 BAK1 SP8 GDPD5 FAIM2 PSD4 CDC50A CSRNP1 RNF222 CNNM2 DBN1 JADE2 ERBIN ATP5PB SLC35D1 KIAA1549L PPTC7 CELSR2 GABRQ GLIPR2 PCDH1 ABCB8
DYRK1A GDF11 ENSG00000267618 RFFL SLC16A6 ING1 TSPAN31 RBM8A YWHAZ FAM131B TGFBR3 GPR27 ENSG00000267157 FLRT3 HIC2 TP53INP1 HELZ

Predicted targets whose best site is 8mer (81):
ADAMTSL3, AL590483.1, AL626787.1, ALKBH5, ANAPC15, ANKRD13A, AP2M1, ARHGEF12, ARHGEF15, ARNT, ATOH8, ATXN1, BAZ2A, C1GALT1, CBX7, CCND1, CECR2, CLOCK, CLSTN1, CNOT6, CTDSPL2, DCAF7, E2F6, ERBB4, ETV1,
FAF1, FAT4, FLI1, GNAO1, HEG1, HNRNPUL2, HOXD13, IGFBP5, IL17RD, KCNE1, KCNJ2, KIAA0825, KIT, KLHL15, LAMC1, LAMC2, LPAR3, LRP4, MCL1, MMP19, MSANTD2, MYCN, N4BP3, NOP9, NOVA1,
NSF, NT5E, OSMR, PAK3, PAK4, PLXNC1, PPP2R5C, PRR14L, RGS9BP, RORA, RUNX1T1, SKAP2, SKP1, SLC10A6, SLC15A1, SLC23A2, SLC39A5, SLF2, SMIM14, SNX27, SOS2, SRSF2, ST6GALNAC5, TAOK1, TBX20,
TCF4, TGFB2, UBP1, WDR82, ZNF248, ZNF385B

microRNA family: miR-193-3p
